CORTICOTROPIN
Homo sapiens, DGIdb

Targets (8):
- MC1R (melanocortin 1 receptor): agonist; GuideToPharmacology
- MC5R (melanocortin 5 receptor): agonist; GuideToPharmacology
- MC3R (melanocortin 3 receptor): agonist; GuideToPharmacology
- TGM2 (transglutaminase 2): NCI
- MC2R (melanocortin 2 receptor): agonist; ChEMBL, TEND, TdgClinicalTrial
- NTRK2 (neurotrophic receptor tyrosine kinase 2): NCI
- MC4R (melanocortin 4 receptor): agonist; GuideToPharmacology
- THBS2 (thrombospondin 2): NCI
